# Neolacto series sphingolipid metabolism

Organism: Homo sapiens
Source: Harmonizome dataset WikiPathways Pathways 2024
Set type: pathway
Association: protein-pathway associations from curated pathways
Measurement: association by literature curation

Genes (11):
B3GNT5, B4GALT1, B4GALT3, B4GALT4, FUCA1, FUT1, FUT2, FUT5, NAGA, NEU2, ST3GAL4

Link: https://www.wikipathways.org/pathways/WP5302.html
